# larval A1-A4 CCAP neuron

Organism: Drosophila melanogaster
Source: Alliance of Genome Resources curated wild-type expression

Larval CCAP-expressing neuron with a soma in one of abdominal neuromeres 1-4 (Kim et al., 2006). It also expresses Bursicon, Partner of Bursicon, Myoinhibiting peptide precursor and Allatostatin C (Kim et al., 2006; Kim et al., 2015). There are two of these neurons in each A1-4 hemineuromere (Kim et al., 2006; Karsai et al., 2013). They are necessary for ecdysis behavior and are direct targets of ecdysis triggering hormone (Kim et al., 2015).

Genes expressed here (4):
- CCAP (Crustacean cardioactive peptide): (P-stage, in situ reporter) PMID:23914156; (third instar larval stage, in situ reporter) PMID:23914156
- Mip (Myoinhibiting peptide precursor): (prepupal stage, in situ reporter) PMID:26401953
- Pburs (Partner of Bursicon): (prepupal stage, in situ reporter) PMID:26401953
- Burs (Bursicon): (prepupal stage, in situ reporter) PMID:26401953

Further genes annotated to more specific terms (3):
- Mad (Mothers against dpp)
- RapGAP1 (Rap GTPase activating protein 1)
- dac (dachshund)

Identifier: FBbt:00111332
Synonyms: CCAP/burs A1-A4 neuron; CCAP/burs/MIP A1-A4 neuron; CCAP/bursicon A1-A4 neuron; CCAP/bursicon/MIP A1-A4 neuron; larval CAMB neuron; larval CCAP A1-A4 abdominal neuron
Parent terms: is a larval myoinhibitory peptide neuron; is a allatostatin C neuron; is a larval abdominal CCAP neuron
Child terms with annotated genes: larval CCAP A1-A4 EN abdominal neuron (3)
